# collagen type XV trimer

Organism: Mus musculus
Source: Gene Ontology annotations
Aspect: cellular component
Evidence codes: IEA electronic annotation; TAS traceable author statement

A collagen homotrimer of alpha1(XV) chains; a chondroitin sulfate proteoglycan often found in specialized basement membranes where it bridges between fibrils.

Genes annotated directly (1):
- Col15a1 (collagen, type XV, alpha 1): part of, TAS PMID:21421911; IEA

Identifier: GO:0005582
Parent terms: is a multiplexin collagen trimer
